# Difficulty running

Organism: Homo sapiens
Source: Enrichr library DisGeNET
Set type: genes associated with a disease
Resource: https://www.disgenet.org

Genes (17):
ANO5, BICD2, DYNC1H1, DYSF, FBXO38, KBTBD13, LMNA, MEGF10, MICU1, PEX2, PNPLA2, PYROXD1, REEP1, RYR1, STIM1, TCAP, VMA21
